Organism: Homo sapiens
Source: Enrichr library lncHUB lncRNA Co-Expression
Set type: genes whose expression correlates most with the named gene across public RNA-seq samples
Resource: https://amp.pharm.mssm.edu/lnchub/

Genes (100):
- ADAMTS4 (ADAM metallopeptidase with thrombospondin type 1 motif 4)
- ADGRL4 (adhesion G protein-coupled receptor L4)
- ADPRH (ADP-ribosylarginine hydrolase)
- AFAP1L1 (actin filament associated protein 1 like 1)
- AGPAT1 (1-acylglycerol-3-phosphate O-acyltransferase 1)
- ANGPT2 (angiopoietin 2)
- ANGPTL4 (angiopoietin like 4)
- APOLD1 (apolipoprotein L domain containing 1)
- ARAP3 (ArfGAP with RhoGAP domain, ankyrin repeat and PH domain 3)
- ARHGEF15 (Rho guanine nucleotide exchange factor 15)
- BCL6B (BCL6B transcription repressor)
- C8orf58 (chromosome 8 open reading frame 58)
- CCM2L (CCM2 like scaffold protein)
- CD93 (CD93 molecule)
- CDH5 (cadherin 5)
- CLEC14A (C-type lectin domain containing 14A)
- COXFA4L2 (cytochrome c oxidase hypoxia associated subunit FA4L2)
- CYB5R3 (cytochrome b5 reductase 3)
- DIPK2B (divergent protein kinase domain 2B)
- DLL4 (delta like canonical Notch ligand 4)
- DYSF (dysferlin)
- ECSCR (endothelial cell surface expressed chemotaxis and apoptosis regulator)
- EMCN (endomucin)
- ENG (endoglin)
- ESAM (endothelial cell adhesion molecule)
- ESM1 (endothelial cell specific molecule 1)
- ETS1 (ETS proto-oncogene 1, transcription factor)
- EXOC3L1 (exocyst complex component 3 like 1)
- EXOC3L2 (exocyst complex component 3 like 2)
- EXTL1 (exostosin like glycosyltransferase 1)
- F2RL3 (F2R like thrombin or trypsin receptor 3)
- FAM167B (family with sequence similarity 167 member B)
- FBXO17 (F-box protein 17)
- FLT1 (fms related receptor tyrosine kinase 1)
- FLT4 (fms related receptor tyrosine kinase 4)
- FMNL3 (formin like 3)
- FOXD3 (forkhead box D3)
- GAL3ST1 (galactose-3-O-sulfotransferase 1)
- GIMAP8 (GTPase, IMAP family member 8)
- GJA4 (gap junction protein alpha 4)
- GLB1L (galactosidase beta 1 like)
- GNG11 (G protein subunit gamma 11)
- GPR4 (G protein-coupled receptor 4)
- GRB10 (growth factor receptor bound protein 10)
- GYPC (glycophorin C (Gerbich blood group))
- HECW2 (HECT, C2 and WW domain containing E3 ubiquitin protein ligase 2)
- HEYL (hes related family bHLH transcription factor with YRPW motif like)
- HPCAL1 (hippocalcin like 1)
- INSR (insulin receptor)
- KDR (kinase insert domain receptor)
- KRABD3 (KRAB domain containing 3)
- LAMA4 (laminin subunit alpha 4)
- LDB2 (LIM domain binding 2)
- LDLRAD2 (low density lipoprotein receptor class A domain containing 2)
- LRRC32 (leucine rich repeat containing 32)
- LZTS1 (leucine zipper tumor suppressor 1)
- MCAM (melanoma cell adhesion molecule)
- MYCT1 (MYC target 1)
- NOTCH4 (notch receptor 4)
- NRIP2 (nuclear receptor interacting protein 2)
- NRP1 (neuropilin 1)
- PARVB (parvin beta)
- PCDH12 (protocadherin 12)
- PDGFB (platelet derived growth factor subunit B)
- PECAM1 (platelet and endothelial cell adhesion molecule 1)
- PLEKHO2 (pleckstrin homology domain containing O2)
- PLOD3 (procollagen-lysine,2-oxoglutarate 5-dioxygenase 3)
- PLVAP (plasmalemma vesicle associated protein)
- PLXND1 (plexin D1)
- POFUT4 (protein O-fucosyltransferase 4)
- PPM1F (protein phosphatase, Mg2+/Mn2+ dependent 1F)
- PPT2 (palmitoyl-protein thioesterase 2)
- PPT2-EGFL8 (PPT2-EGFL8 readthrough (NMD candidate))
- PTTG1IP (PTTG1 interacting protein)
- RAMP2 (receptor activity modifying protein 2)
- RHOJ (ras homolog family member J)
- ROBO4 (roundabout guidance receptor 4)
- SFXN3 (sideroflexin 3)
- SH2B3 (SH2B adaptor protein 3)
- SH2D3C (SH2 domain containing 3C)
- SLC15A4 (solute carrier family 15 member 4)
- SMIM10 (small integral membrane protein 10)
- SOX10 (SRY-box transcription factor 10)
- SPAAR (small regulatory polypeptide of amino acid response)
- ST3GAL2 (ST3 beta-galactoside alpha-2,3-sialyltransferase 2)
- STARD8 (StAR related lipid transfer domain containing 8)
- SYDE1 (synapse defective Rho GTPase activating protein 1)
- TAMALIN (trafficking regulator and scaffold protein tamalin)
- TCHP (trichoplein keratin filament binding)
- TIE1 (tyrosine kinase with immunoglobulin like and EGF like domains 1)
- TM4SF18 (transmembrane 4 L six family member 18)
- TMEM204 (transmembrane protein 204)
- TMEM88 (transmembrane protein 88)
- TSPAN4 (tetraspanin 4)
- USHBP1 (USH1 protein network component harmonin binding protein 1)
- VAT1 (vesicle amine transport 1)
- VIM (vimentin)
- VKORC1 (vitamin K epoxide reductase complex subunit 1)
- VWF (von Willebrand factor)
- WDR81 (WD repeat domain 81)

Gene set: LINC00315
